Organism: Candida albicans SC5314
Source: Gene Ontology annotations
Aspect: cellular component
Evidence codes: IBA biological aspect of ancestor; IDA direct assay; IEA electronic annotation; IGI genetic interaction

Genes annotated directly (4):
- NOP1 (rRNA methyltransferase): located in, IDA PMID:16215177
- SFL2 (Sfl2p): located in, IDA PMID:23966855
- SFL1 (Sfl1p): located in, IGI with SGD:S000005666 PMID:17715361; IDA PMID:23966855
- CDC5 (polo kinase): located in, IDA PMID:12802083

Genes annotated directly: located in, IEA (6):
CAALFM_C407220CA, HRR25, MEC1, PDS5, SFH1, SNF5

Genes annotated directly: is active in, IBA (4):
NDT80, REP1, RON1, SPO11

Further genes annotated to more specific terms (85):
- ARP5
- ARP8 (Arp8p)
- CAALFM_C101180CA (uncharacterized protein)
- CAALFM_C102940CA (uncharacterized protein)
- CAALFM_C106630WA (chromatin-binding protein)
- CAALFM_C107260CA (uncharacterized protein)
- CAALFM_C107490CA (DNA-directed DNA polymerase alpha subunit)
- CAALFM_C107980CA (uncharacterized protein)
- CAALFM_C110330CA (uncharacterized protein)
- CAALFM_C203900CA (uncharacterized protein)
- CAALFM_C204130WA (Rpd3L histone deacetylase complex subunit)
- CAALFM_C204780WA (uncharacterized protein)
- CAALFM_C205510CA (uncharacterized protein)
- CAALFM_C205900WA (SUMO ligase)
- CAALFM_C207530CA (serine/threonine protein kinase)
- CAALFM_C208380CA (protein kinase activating protein)
- CAALFM_C208720WA (uncharacterized protein)
- CAALFM_C209880CA (uncharacterized protein)
- CAALFM_C303150WA (uncharacterized protein)
- CAALFM_C400030CA (uncharacterized protein)
- CAALFM_C401130CA (uncharacterized protein)
- CAALFM_C401780CA (uncharacterized protein)
- CAALFM_C406150CA (uncharacterized protein)
- CAALFM_C406450WA (uncharacterized protein)
- CAALFM_C500230CA (endonuclease)
- CAALFM_C502620CA (uncharacterized protein)
- CAALFM_C505350WA (DNA primase subunit)
- CAALFM_C601220CA (uncharacterized protein)
- CAALFM_C601850WA (uncharacterized protein)
- CAALFM_C603290WA (uncharacterized protein)
- CAALFM_C603950CA (uncharacterized protein)
- CAALFM_C702110WA (uncharacterized protein)
- CAALFM_CR00060CA (uncharacterized protein)
- CAALFM_CR06780WA (uncharacterized protein)
- CAC2 (Cac2p)
- CDC54 (MCM DNA helicase complex subunit)
- CSM3 (Csm3p)
- DDC1 (Ddc1p)
- DLH1 (recombinase)
- DNA2 (bifunctional ATP-dependent DNA helicase/ssDNA endodeoxyribonuclease)
- DPB2 (DNA polymerase epsilon noncatalytic subunit)
- DPB4 (DNA polymerase epsilon noncatalytic subunit)
- EAF3 (Eaf3p)
- HAT2 (Hat2p)
- HOS1 (histone deacetylase)
- HOS2 (histone deacetylase)
- HTA3 (histone H2AZ)
- HYS2 (DNA-directed DNA polymerase delta subunit)
- INO80
- MEC3 (Mec3p)
- ORC1 (origin recognition complex subunit 1)
- ORC2
- ORC3 (origin recognition complex subunit 3)
- ORC4 (origin recognition complex subunit 4)
- ORC5
- PHO23 (Pho23p)
- PIF1 (DNA helicase)
- POL1 (DNA-directed DNA polymerase alpha catalytic subunit)
- POL2 (DNA polymerase epsilon catalytic subunit)
- POL3 (DNA-directed DNA polymerase delta)
- POL30
- POL32 (DNA polymerase delta subunit)
- PRI2 (DNA primase subunit)
- PSF1 (DNA replication protein)
- PSF2 (DNA replication protein)
- PSF3 (DNA replication protein)
- RAD50 (MRX complex DNA-binding subunit)
- RAD51 (recombinase)
- RFA1 (replication factor A subunit protein)
- RFA2 (Rfa2p)
- RPD3 (Rpd3p)
- RPD31 (histone deacetylase)
- RVB1
- RVB2 (RuvB family ATP-dependent DNA helicase reptin)
- SEN1 (putative DNA/RNA helicase)
- SET3 (histone-binding protein)
- SIN3 (transcriptional regulator)
- SLD5 (DNA replication protein)
- SMT3 (SUMO family protein)
- SWC4 (Swc4p)
- SWR1 (chromatin-remodeling protein)
- TAF14 (TATA-binding protein-associated factor)
- UME1 (Ume1p)
- YAF9 (Yaf9p)
- YBL053 (Ybl053p)

GO term: nuclear chromosome
A chromosome that encodes the nuclear genome and is found in the nucleus of a eukaryotic cell during the cell cycle phases when the nucleus is intact.
Identifier: GO:0000228
Parent terms: is a chromosome; part of nuclear lumen
Child terms with annotated genes: condensed nuclear chromosome (11); GINS complex (4); Swr1 complex (11); nuclear origin of replication recognition complex (5); epsilon DNA polymerase complex (3); nucleolar chromatin (2); Ino80 complex (11); Swi5-Sfr1 complex (1); Slx1-Slx4 complex (1); Set3 complex (3); nuclear replication fork (19); Rpd3L-Expanded complex (11); Sin3-type complex (12)
